Organism: Danio rerio
Source: ZFIN single-gene phenotypes, by affected structure or process
Aspect: biological process

Genes whose perturbation gives this phenotype (36):
- iqsec1b (IQ motif and Sec7 domain ArfGEF 1b): (disrupted) y1Tg + MO2-iqsec1b + MO4-tp53 ZDB-PUB-140502-12; (disrupted) y1Tg + MO1-iqsec1b + MO4-tp53 ZDB-PUB-140502-12
- fkbpl (FKBP prolyl isomerase like): (disrupted) y1Tg + MO2-fkbpl ZDB-PUB-150315-8; (disrupted) y1Tg + MO1-fkbpl ZDB-PUB-150315-8
- tie1 (tyrosine kinase with immunoglobulin-like and EGF-like domains 1): (process quality) y1Tg + MO1-tie1 ZDB-PUB-151006-4
- mcamb (melanoma cell adhesion molecule b): (disrupted) la116Tg + MO3-mcamb ZDB-PUB-150207-2
- znf408 (zinc finger protein 408): (disrupted) y1Tg + MO2-znf408 ZDB-PUB-130708-16; (disrupted) y1Tg + MO1-znf408 ZDB-PUB-130708-16
- hdac9b (histone deacetylase 9b): (process quality) y1Tg + MO3-hdac9b + MO4-tp53 ZDB-PUB-150422-15; (process quality) y1Tg + MO4-hdac9b + MO4-tp53 ZDB-PUB-150422-15
- ppfia3 (PTPRF interacting protein alpha 3): (disrupted) s843Tg + MO1-ppfia3 ZDB-PUB-161124-16
- eif3ha (eukaryotic translation initiation factor 3, subunit H, a): (disrupted) y1Tg + MO3-eif3ha ZDB-PUB-100601-7
- sox32 (SRY-box transcription factor 32): (disrupted) y1Tg + MO1-sox32 ZDB-PUB-110713-14
- sox11b (SRY-box transcription factor 11b): (disrupted) s843Tg + MO1-sox11b ZDB-PUB-130322-7
- sirt1 (sirtuin 1): (disrupted) y1Tg + MO2-sirt1 ZDB-PUB-071023-16
- notch1a (notch receptor 1a): (process quality) AB + MO5-notch1a ZDB-PUB-140919-8
- acvrl1 (activin A receptor like type 1): (process quality) zf531Tg + MO3-acvrl1 ZDB-PUB-140724-6
- nr2f1a (nuclear receptor subfamily 2, group F, member 1a): (disrupted) la116Tg + MO3-nr2f1a ZDB-PUB-140827-3
- unm_ws01962tg: (process quality) unm_ws01962tg<ws01962Tg/ws01962Tg> ZDB-PUB-150404-2
- tdp2b (tyrosyl-DNA phosphodiesterase 2b): (disrupted) WT + MO1-tdp2b + MO2-tdp2b ZDB-PUB-071129-9
- cul2 (cullin 2): (disrupted) s843Tg + MO1-cul2 ZDB-PUB-080331-16
- mettl3 (methyltransferase like 3): (process quality) mettl3<hzu103/+> ZDB-PUB-210401-12; (process quality) y1Tg + MO2-mettl3 ZDB-PUB-210401-12; (process quality) la116Tg + MO2-mettl3 ZDB-PUB-210401-12; 1 more
- lrp1aa (low density lipoprotein receptor-related protein 1Aa): (disrupted) s843Tg + MO1-lrp1aa ZDB-PUB-120718-11; (disrupted) s843Tg + MO1-lrp1aa + MO4-tp53 ZDB-PUB-120718-11; (disrupted) s843Tg; sd2Tg + MO1-lrp1aa ZDB-PUB-120718-11; 2 more
- notch2 (notch receptor 2): (process quality) AB + MO2-notch2 ZDB-PUB-140919-8; (process quality) notch2<el517/el517> ZDB-PUB-140919-8
- lrp1ab (low density lipoprotein receptor-related protein 1Ab): (disrupted) s843Tg + MO1-lrp1ab ZDB-PUB-120718-11
- cltca (clathrin, heavy chain a (Hc)): (disrupted) s843Tg + MO1-cltca ZDB-PUB-120822-7
- nr2f1b (nuclear receptor subfamily 2, group F, member 1b): (disrupted) la116Tg + MO4-nr2f1b ZDB-PUB-151119-11; (disrupted) la116Tg + MO2-nr2f1b ZDB-PUB-151119-11; (disrupted) la116Tg + MO3-nr2f1b ZDB-PUB-151119-11
- slc2a10 (solute carrier family 2 member 10): (arrested) y1Tg + MO2-slc2a10 ZDB-PUB-111129-35
- coasy (Coenzyme A synthase): (disrupted) sd2Tg; y1Tg + MO1-coasy ZDB-PUB-161129-5; (process quality) sd2Tg; y1Tg + MO1-coasy ZDB-PUB-161129-5
- padi2 (peptidyl arginine deiminase, type II): (disrupted) zn1Tg + MO2-padi2 ZDB-PUB-170616-5; (disrupted) zn1Tg + MO3-padi2 ZDB-PUB-170616-5
- lmln (leishmanolysin like peptidase): (disrupted) sd2Tg; y1Tg + MO1-lmln ZDB-PUB-130309-2; (disrupted) sd2Tg; y1Tg + MO2-lmln ZDB-PUB-130309-2
- foxc1a (forkhead box C1a): (disrupted) s843Tg; sd2Tg + MO2-foxc1a ZDB-PUB-081218-12
- gfi1aa (growth factor independent 1A transcription repressor a): (increased process quality) gfi1aa<szy5/szy5> ZDB-PUB-220202-16
- nostrin (nitric oxide synthase trafficking): (disrupted) y1Tg + MO3-nostrin ZDB-PUB-120706-13; (disrupted) y1Tg + MO2-nostrin ZDB-PUB-120706-13
- glrx2 (glutaredoxin 2): (process quality) y1Tg + MO1-glrx2 ZDB-PUB-140113-13
- pank2 (pantothenate kinase 2): (disrupted) AB + MO1-pank2 ZDB-PUB-151019-5
- fgfbp1a (fibroblast growth factor binding protein 1a): (disrupted) y1Tg + MO1-fgfbp1a ZDB-PUB-100420-39
- pbx1a (pre-B-cell leukemia homeobox 1a): (disrupted) y1Tg + MO3-pbx1a ZDB-PUB-101108-31
- ntn1a (netrin 1a): (disrupted) la116Tg + MO4-ntn1a ZDB-PUB-150207-2
- iqsec1a (IQ motif and Sec7 domain ArfGEF 1a): (disrupted) y1Tg + MO1-iqsec1a + MO4-tp53 ZDB-PUB-140502-12; (disrupted) y1Tg + MO2-iqsec1a + MO4-tp53 ZDB-PUB-140502-12

Further genes annotated to more specific terms (247):
ackr3b, adcyap1r1a, adgrg6, adnp2a, aggf1, amot, amotl2a, amotl2b, angpt1, angpt2b, ano6, ap1g1, ap1g2, apela, apln, aplnra, aplnrb, apoba, appb, arfgef2, arhgef7b, birc5a, bmper, bmpr2a, bmpr2b,
brcc3, calcrla, cald1b, cavin2a, ccbe1, ccm2, ccm2l, cd93, cdh5, cds1, cds2, chd7, ciao3, clec14a, col4a1, cpn, csf1ra, cxcl12b, cxcr4a, cxxc1b, cxxc5a, dab2, dcc, dlc, dll4,
dre-mir-182, dre-mir-30b, dre-mir-30c, dre-mir-462, dre-mir-731, drosha, dzip1, e2f7, e2f8, ecscr, efnb2a, egfl6, eif3i, elmo1, enpp2, ep300a, ephb4a, etsrp, etv5a, ezh1, f11r.1, fbn3, fbxw7, fermt2, flt1,
flt4, fmnl3, foxc1b, foxf1, ftr82, gas6, gata2a, gbf1, gli2a, gna13b, gprc5ba, gtpbp1l, hapln1b, hey2, hif1an, hoxc9a, hoxd4a, hsd17b4, hspa12b, hspg2, igf2a, igf2b, igfbp7, int, isl2a,
ism1, itga2b, itga9, itgb1a, itgb1b, jam2a, junba, junbb, kdr, kdrl, kras, krit1, lclat1, lmo2, lpar1, mafba, mb, meis1b, metap2b, mib1, mios, mir125a-1, mir126a, mir17a-1, mir2188,
mir30a, mir30d, mir30e-2, mmp2, msna, mtmr8, mts, mttp, myh9a, myo6a, nme2b.1, notch1b, noto, nova2, npas4l, nrarpa, nrarpb, nrp1a, nrxn1a, ntn4, nus1, oxt, oxtra, pald1b, pappa2,
pdcl3, phkg1a, piezo1, plaub, plcg1, pld1a, plekhg5a, plekhg5b, plk2b, plxna1b, plxnb2a.1, plxnd1, pnn, prkd1, prok2, prokr1a, prox1a, prox3, psen1, psn, ptger3, pth1r, ptprbl, ptprja, ptprjb.1,
qad, rab13, rapgef1a, rasgrp4, rasip1, rbm24a, rcan1a, rnf213a, rps29, rspo1, rtn4a, ryk, s1pr1, sars1, sdf4, sec14l8, sema3ab, sema3d, sema3e, sestd1, si:ch211-185a18.2, slc16a2, slc2a1a, slc2a1b, slc39a5,
smad9, smo, snord118a, sox18, stab1, stab2, sulf1, svep1, syf2, syk, tars1, tbx16, tbx20, tbx6, tbxta, tek, tinagl1, tm4sf1, tmem33, tnfrsf19, tnfrsf1b, tnfrsf21, tnnt2a, tp53, trpc1,
tspan18a, tspan18b, tspan5b, twsg1b, ube3d, ubiad1, unc45a, unc5b, uqcrb, utp15, vap, vegfaa, vegfab, vegfc, vhl, wars2, wdr43, wnk1a, wnk1b, wnt2bb, wnt5b, zap70

Phenotype: vasculature development
The process whose specific outcome is the progression of the vasculature over time, from its formation to the mature structure. The vasculature is an interconnected tubular multi-tissue structure that contains fluid that is actively transported around the organism.
Identifier: GO:0001944
Parent terms: is a system development; is a animal gross anatomical part developmental process; part of circulatory system development
Child terms with annotated genes: blood vessel development (233); lymph vessel development (34); retina vasculature development in camera-type eye (4); cerebellum vasculature development (1); renal system vasculature development (1)
